# vitamin D-dependent rickets type 2A

Organism: Danio rerio
Source: Alliance of Genome Resources disease annotations
Evidence codes: IEA electronic annotation

A vitamin D-dependent rickets that is characterized by abnormally high levels of calcitriol and that has material basis in mutation in the gene encoding the vitamin D receptor (VDR) on chromosome 12q.

Associated genes (2):
- vdra (vitamin D receptor a): implicated via orthology, IEA based on VDR (Hsa), Vdr (Rno)
- vdrb (vitamin D receptor b): implicated via orthology, IEA based on VDR (Hsa), Vdr (Rno)

Identifier: DOID:0080884
Synonyms: generalized resistance to 1,25-dihydroxyvitamin D; HVDRR; hypocalcemic vitamin D-resistant rickets; PDDR IIA; Pseudovitamin D-Deficiency, Type IIA; rickets-alopecia syndrome
Parent terms: is a autosomal recessive disease; is a vitamin D-dependent rickets
